# negative regulation of insulin receptor signaling pathway

Organism: Macaca mulatta
Source: Gene Ontology annotations
Aspect: biological process
Evidence codes: IBA biological aspect of ancestor; IEA electronic annotation

Any process that stops, prevents, or reduces the frequency, rate or extent of insulin receptor signaling.

Genes annotated directly (4):
- GRB10 (growth factor receptor bound protein 10): involved in, IBA; IEA
- GRB14 (growth factor receptor bound protein 14): involved in, IBA; IEA
- INPP5K (inositol polyphosphate-5-phosphatase K): involved in, IEA; IBA
- TNS2 (tensin 2): involved in, IEA; IBA

Genes annotated directly: involved in, IEA (20):
BLVRB, CUL7, ENPP1, FBXW8, KANK1, MSTN, NCK1, PID1, PIP4K2A, PIP4K2B, PIP4K2C, PRKCD, PRKCQ, PRKCZ, PTPRE, RBX1, RPS6KB1, SLC27A4, TRIB3, UCN2

Shown not to apply (1):
- GRB7 (growth factor receptor bound protein 7): involved in, IBA

Identifier: GO:0046627
Synonyms: down regulation of insulin receptor signaling pathway; down-regulation of insulin receptor signaling pathway; downregulation of insulin receptor signaling pathway; negative regulation of insulin receptor signalling pathway
Parent terms: is a negative regulation of signal transduction; is a regulation of insulin receptor signaling pathway; is a negative regulation of cellular response to insulin stimulus
Regulates: negatively regulates insulin receptor signaling pathway
